Organism: Homo sapiens
Source: Human Phenotype Ontology gene annotations

Genes with this phenotype in their diseases (2):
- NGLY1 (N-glycanase 1): congenital disorder of deglycosylation 1 (OMIM:615273, 22/22)
- POLR3A (RNA polymerase III subunit A): Tremor-ataxia-central hypomyelination syndrome (ORPHA:447896, frequent)

Phenotype: High myoinositol in brain by MRS
An elevated level of myoinositol in the brain identified by magnetic resonance spectroscopy (MRS).
Identifier: HP:0025460
Synonyms: High myo-inositol in brain by MRS
Parent terms: is a Abnormal metabolic brain imaging by MRS
